TG(22:2(13Z,16Z)/18:1(9Z)/22:5(7Z,10Z,13Z,16Z,19Z))
Homo sapiens, Harmonizome dataset HMDB Metabolites of Enzymes

Link: http://www.hmdb.ca/metabolites/HMDB54448
Set type: metabolite
Association: protein-metabolite associations by manual literature curation
Measurement: association by literature curation

Genes (34):
- APOA1 (apolipoprotein A1)
- APOA4 (apolipoprotein A4)
- APOA5 (apolipoprotein A5)
- APOB (apolipoprotein B)
- APOC3 (apolipoprotein C3)
- APOE (apolipoprotein E)
- CD36 (CD36 molecule (CD36 blood group))
- CEL (carboxyl ester lipase)
- CES1 (carboxylesterase 1)
- CETP (cholesteryl ester transfer protein)
- CPT1A (carnitine palmitoyltransferase 1A)
- CPT1B (carnitine palmitoyltransferase 1B)
- CPT2 (carnitine palmitoyltransferase 2)
- DGAT1 (diacylglycerol O-acyltransferase 1)
- DGAT2 (diacylglycerol O-acyltransferase 2)
- LIPA (lipase A, lysosomal acid type)
- LIPC (lipase C, hepatic type)
- LIPE (lipase E, hormone sensitive type)
- LIPF (lipase F, gastric type)
- LIPG (lipase G, endothelial type)
- LPL (lipoprotein lipase)
- MGLL (monoglyceride lipase)
- MOGAT1 (monoacylglycerol O-acyltransferase 1)
- MOGAT2 (monoacylglycerol O-acyltransferase 2)
- MOGAT3 (monoacylglycerol O-acyltransferase 3)
- MTTP (microsomal triglyceride transfer protein)
- P4HB (prolyl 4-hydroxylase subunit beta)
- PLB1 (phospholipase B1)
- PNLIP (pancreatic lipase)
- PNLIPRP1 (pancreatic lipase related protein 1)
- PNLIPRP2 (pancreatic lipase related protein 2 (gene/pseudogene))
- PNPLA3 (patatin like domain 3, 1-acylglycerol-3-phosphate O-acyltransferase)
- PNPLA4 (patatin like domain 4, phospholipase and triacylglycerol lipase)
- SLC27A1 (solute carrier family 27 member 1)
